Compound: cobalamin
Species: Homo sapiens
Database: DSigDB
Evidence: text mining of abstracts

Genes named with it (2):
- MTR (5-methyltetrahydrofolate-homocysteine methyltransferase): PMID 19832808, 23251906, 25077345, 24298826, 22116707, 21497120
- TNFAIP1 (TNF alpha induced protein 1): PMID 23539619, 24269115, 23909117, 24286755, 24048206, 24298826
